RBM14 (Homo sapiens): relations recorded in curated interaction databases

RBM14 interacts with AARSD1 (IntAct/BioGRID) [PMID 28514442, 33961781]; AATK (IntAct/BioGRID) [PMID 35384245]; ABI1 (IntAct/BioGRID) [PMID 26496610]; ACE2 (BioGRID) [PMID 36057605]; ACIN1 (BioGRID) [PMID 35271311]; ADAR (BioGRID) [PMID 35271311]; ADARB1 (BioGRID) [PMID 32433965]; AGR2 (BioGRID) [PMID 30575818]; AIMP2 (BioGRID) [PMID 35546148]; AKAP8 (BioGRID) [PMID 35271311]; AKAP9 (BioGRID) [PMID 30217970]; AMBRA1 (BioGRID) [PMID 30166453]; ANKRD39 (BioGRID) [PMID 33961781]; ANKRD55 (BioGRID) [PMID 31620119]; ANLN (BioGRID) [PMID 31586073]; ANXA1 (IntAct) [PMID 23754495]; AP1G2 (IntAct/BioGRID) [PMID 28514442, 33961781]; AP3B1 (IntAct/BioGRID) [PMID 27173435]; APBB3 (IntAct/BioGRID) [PMID 28514442, 33961781]; AR (BioGRID) [PMID 32814769, 35785414]; ARAF (BioGRID) [PMID 29777862]; ARL16 (BioGRID) [PMID 35844135]; ARL4D (BioGRID) [PMID 35844135]; ARMC5 (BioGRID) [PMID 35687106]; ATF1 (BioGRID) [PMID 29884807].
RBM14 interacts with ATG16L1 (BioGRID) [PMID 30196744]; ATN1 (IntAct/DIP/BioGRID) [PMID 25519132, 32296183]; ATRX (IntAct/BioGRID) [PMID 27173435]; AURKB (BioGRID) [PMID 31586073]; AUTS2 (IntAct/DIP/BioGRID) [PMID 25519132]; AXL (IntAct/BioGRID) [PMID 35384245]; BAG4 (BioGRID) [PMID 35271311]; BAP1 (BioGRID) [PMID 35446349]; BCL2L14 (BioGRID) [PMID 33961781]; BET1 (IntAct/BioGRID) [PMID 29568061]; BIRC2 (BioGRID) [PMID 35271311]; BIRC3 (BioGRID) [PMID 30948266]; BLK (IntAct/BioGRID) [PMID 32707033]; BMI1 (IntAct/BioGRID) [PMID 24457600, 34316702]; BORCS8 (BioGRID) [PMID 33961781]; BPNT1 (BioGRID) [PMID 35831314]; BRCA1 (BioGRID) [PMID 26831064]; BRD4 (BioGRID) [PMID 31239290, 32416067]; BTF3 (BioGRID) [PMID 33644029]; BTRC (BioGRID) [PMID 36199071]; C3orf49 (BioGRID) [PMID 33961781]; C3orf52 (BioGRID) [PMID 33961781]; CAMK2A (BioGRID) [PMID 33961781]; CAND1 (BioGRID) [PMID 21145461]; CANX (IntAct/BioGRID) [PMID 29568061].
RBM14 interacts with CAPZB (BioGRID) [PMID 35271311]; CASK (BioGRID) [PMID 30217970]; CBFB (BioGRID) [PMID 31253590]; CCAR2 (BioGRID) [PMID 32152128]; CCDC8 (BioGRID) [PMID 24711643]; CCDC85A (BioGRID) [PMID 33961781]; CCNF (BioGRID) [PMID 36114006]; CDC37 (BioGRID) [PMID 16611982]; CDH12 (BioGRID) [PMID 33961781]; CDK13 (IntAct/BioGRID) [PMID 26186194, 28514442, 33961781]; CDK14 (IntAct/BioGRID) [PMID 23602568]; CDK15 (BioGRID) [PMID 23602568]; CDK9 (BioGRID) [PMID 26209609]; CDKL2 (IntAct/BioGRID) [PMID 32707033]; CELF1 (BioGRID) [PMID 29395067]; CEP250 (BioGRID) [PMID 23443559]; CEP41 (BioGRID) [PMID 33961781]; CEP55 (BioGRID) [PMID 30217970]; CFTR (IntAct) [PMID 29924966, 35156780, 36012204]; CHD3 (BioGRID) [PMID 28977666]; CHD4 (BioGRID) [PMID 28977666]; CHMP4B (BioGRID) [PMID 31586073]; CHMP4C (BioGRID) [PMID 31586073]; CIT (BioGRID) [PMID 31586073]; CLEC4A (BioGRID) [PMID 33961781].
RBM14 interacts with CLEC4D (BioGRID) [PMID 34709727]; CLEC4E (BioGRID) [PMID 34709727]; CLPB (BioGRID) [PMID 35271311]; CLTC (IntAct/BioGRID) [PMID 26496610]; COPS5 (BioGRID) [PMID 21145461]; COPS6 (BioGRID) [PMID 21145461]; CPA2 (IntAct/BioGRID) [PMID 28514442, 33961781]; CPSF1 (BioGRID) [PMID 33469008, 35271311]; CPSF2 (BioGRID) [PMID 35271311]; CPSF3 (BioGRID) [PMID 35271311]; CPSF7 (BioGRID) [PMID 35271311]; CRCP (BioGRID) [PMID 33961781]; CRLF3 (IntAct/BioGRID) [PMID 26871637]; CSNK2A1 (DIP) [PMID 25519132]; CSNK2A2 (DIP) [PMID 25519132]; CSNK2B (DIP) [PMID 25519132]; CSTF1 (BioGRID) [PMID 35271311]; CSTF2 (BioGRID) [PMID 35271311]; CSTF3 (BioGRID) [PMID 35271311]; CTBP1 (IntAct/BioGRID) [PMID 28514442, 30217970, 31041561, 33961781, 36688959]; CTNNB1 (BioGRID) [PMID 35831314]; CUL1 (BioGRID) [PMID 21145461]; CUL2 (BioGRID) [PMID 21145461]; CUL3 (BioGRID) [PMID 21145461]; CUL4B (BioGRID) [PMID 21145461, 28225217].
RBM14 interacts with CUL7 (BioGRID) [PMID 24711643]; CXCL14 (BioGRID) [PMID 33961781]; DCAF12 (BioGRID) [PMID 37689310]; DCAF4 (BioGRID) [PMID 37689310]; DCAF7 (DIP) [PMID 25519132]; DDOST (BioGRID) [PMID 35271311]; DDRGK1 (BioGRID) [PMID 32807901]; DDX17 (BioGRID) [PMID 30217970, 35271311]; DDX20 (IntAct/BioGRID) [PMID 27173435]; DDX3X (BioGRID) [PMID 34445801]; DDX5 (BioGRID) [PMID 35271311]; DDX6 (BioGRID) [PMID 30217970]; DGCR2 (BioGRID) [PMID 33961781]; DHX30 (BioGRID) [PMID 35271311]; DHX9 (BioGRID) [PMID 35271311]; DICER1 (IntAct) [PMID 21858095]; DISC1 (IntAct/BioGRID) [PMID 29961565]; DMRTB1 (BioGRID) [PMID 30217970]; DNAH17 (BioGRID) [PMID 33961781]; DNAI2 (BioGRID) [PMID 33961781]; DPF2 (BioGRID) [PMID 28533407]; DROSHA (BioGRID) [PMID 24778252]; DTX2 (BioGRID) [PMID 35198878]; DYNC2I2 (IntAct/BioGRID) [PMID 28514442, 33961781]; DYNLT1 (BioGRID) [PMID 30217970].
RBM14 interacts with DYRK2 (IntAct/BioGRID) [PMID 32707033]; EAF1 (IntAct/BioGRID) [PMID 27173435]; ECT2 (BioGRID) [PMID 31586073]; EDN3 (BioGRID) [PMID 33961781]; EED (BioGRID) [PMID 24457600]; EEF1D (BioGRID) [PMID 33029523]; EFTUD2 (BioGRID) [PMID 28515276]; EIF2AK1 (IntAct/BioGRID) [PMID 27173435]; EIF3M (BioGRID) [PMID 35271311]; EIF4A3 (BioGRID) [PMID 35271311]; EIF6 (BioGRID) [PMID 22939629]; ELAVL1 (BioGRID) [PMID 19322201, 35271311]; ENTR1 (BioGRID) [PMID 35271311]; EP300 (DIP/BioGRID/HPRD) [PMID 11443112, 25519132, 33742100]; ERBB2 (IntAct/BioGRID) [PMID 35384245]; ESR1 (IntAct/BioGRID) [PMID 21182205]; ESR2 (IntAct) [PMID 21182203]; EXOSC4 (BioGRID) [PMID 33961781]; EZH2 (BioGRID) [PMID 24457600]; F9 (IntAct/BioGRID) [PMID 28514442, 33961781]; FAF2 (IntAct/BioGRID) [PMID 26186194, 28514442, 33961781]; FAM107B (BioGRID) [PMID 33961781]; FANCD2 (BioGRID) [PMID 31180492]; FBF1 (IntAct/BioGRID) [PMID 26638075]; FBRS (DIP) [PMID 25519132].
RBM14 interacts with FBXO7 (BioGRID) [PMID 27503909]; FBXW7 (BioGRID) [PMID 33658012]; FGF11 (BioGRID) [PMID 28027390]; FGFR2 (IntAct/BioGRID) [PMID 35384245]; FGFR3 (IntAct/BioGRID) [PMID 35384245]; FHIP2B (IntAct) [PMID 34882091]; FIP1L1 (BioGRID) [PMID 35271311]; FLT1 (IntAct/BioGRID) [PMID 35384245]; FLT3 (IntAct/BioGRID) [PMID 35384245]; FLT4 (IntAct/BioGRID) [PMID 35384245]; FMR1 (BioGRID) [PMID 30217970]; FN1 (BioGRID) [PMID 19738201]; FOXO1 (BioGRID) [PMID 36964488]; FTSJ3 (BioGRID) [PMID 22939629]; FURIN (BioGRID) [PMID 34709727]; FUS (BioGRID) [PMID 29884807]; FXR2 (BioGRID) [PMID 30217970]; FZR1 (BioGRID) [PMID 33306668]; GABARAP (IntAct) [PMID 20562859]; GABARAPL1 (IntAct) [PMID 20562859]; GADL1 (BioGRID) [PMID 33961781]; GAK (IntAct/BioGRID) [PMID 26496610]; GATA4 (BioGRID) [PMID 35182466]; GCNT3 (IntAct/BioGRID) [PMID 28514442]; GEMIN5 (BioGRID) [PMID 35271311].
RBM14 interacts with GPR12 (BioGRID) [PMID 33961781]; GPRASP2 (BioGRID) [PMID 35271311]; GRAMD1B (BioGRID) [PMID 33961781]; GRB7 (BioGRID) [PMID 32360748]; GRIA4 (BioGRID) [PMID 20131911]; GRN (IntAct) [PMID 32814053]; GSPT2 (BioGRID) [PMID 33961781]; GTSE1 (IntAct/BioGRID) [PMID 26496610]; H2AJ (BioGRID) [PMID 33961781]; H4C1 (BioGRID) [PMID 30804502]; H4C11 (BioGRID) [PMID 30804502]; H4C12 (BioGRID) [PMID 30804502]; H4C13 (BioGRID) [PMID 30804502]; H4C14 (BioGRID) [PMID 30804502]; H4C15 (BioGRID) [PMID 30804502]; H4C16 (BioGRID) [PMID 30804502]; H4C2 (BioGRID) [PMID 30804502]; H4C3 (BioGRID) [PMID 30804502]; H4C4 (BioGRID) [PMID 30804502]; H4C5 (BioGRID) [PMID 30804502]; H4C6 (BioGRID) [PMID 30804502]; H4C8 (BioGRID) [PMID 30804502]; H4C9 (BioGRID) [PMID 30804502]; HDAC11 (IntAct/BioGRID) [PMID 23752268]; HDAC2 (BioGRID) [PMID 30737378].
RBM14 interacts with HDAC5 (BioGRID) [PMID 21081666]; HDAC6 (BioGRID) [PMID 35676659]; HDAC9 (IntAct/BioGRID) [PMID 23752268]; HDLBP (BioGRID) [PMID 36244648]; HEXIM1 (BioGRID) [PMID 29845934]; HNRNPA0 (BioGRID) [PMID 22939629, 35271311]; HNRNPA1 (IntAct/BioGRID) [PMID 22446626, 26496610, 34079125, 35271311]; HNRNPA2B1 (BioGRID) [PMID 35271311]; HNRNPA3 (BioGRID) [PMID 35271311]; HNRNPC (BioGRID) [PMID 35271311]; HNRNPDL (BioGRID) [PMID 35271311]; HNRNPH1 (BioGRID) [PMID 22939629, 26760575]; HNRNPH2 (BioGRID) [PMID 35271311]; HNRNPH3 (BioGRID) [PMID 35271311]; HNRNPK (IntAct/BioGRID) [PMID 26871637, 35271311]; HNRNPL (BioGRID) [PMID 35271311]; HNRNPM (BioGRID) [PMID 22939629, 35271311]; HNRNPR (BioGRID) [PMID 22939629, 35271311]; HNRNPU (BioGRID) [PMID 35271311]; HOMER3 (IntAct/BioGRID) [PMID 32296183]; HOOK1 (BioGRID) [PMID 28718761]; HOOK3 (BioGRID) [PMID 28718761]; HP1BP3 (BioGRID) [PMID 22939629]; HSD17B14 (BioGRID) [PMID 33961781]; HSPA1A (BioGRID) [PMID 32687490, 35271311].
RBM14 interacts with HSPA1B (BioGRID) [PMID 32687490, 35271311]; HSPA5 (BioGRID) [PMID 35271311]; HSPA7 (BioGRID) [PMID 32687490, 35271311]; HSPA8 (BioGRID) [PMID 35271311]; HTR2C (IntAct/BioGRID) [PMID 28514442, 33961781]; IFI16 (BioGRID) [PMID 25693804, 31665637]; IFITM1 (BioGRID) [PMID 34709727]; IFITM3 (BioGRID) [PMID 34709727]; IGF2BP1 (BioGRID) [PMID 35271311]; IGF2BP3 (BioGRID) [PMID 35271311]; IK (BioGRID) [PMID 22939629]; IL17RA (BioGRID) [PMID 33961781]; IL2RA (BioGRID) [PMID 33961781]; ILF2 (BioGRID) [PMID 22939629, 35271311]; ILF3 (BioGRID) [PMID 35271311]; INO80B (BioGRID) [PMID 28561026]; INS (BioGRID) [PMID 32457219]; ITCH (IntAct) [PMID 37219487]; ITFG1 (BioGRID) [PMID 25437307]; ITGA4 (BioGRID) [PMID 22623428]; ITPA (BioGRID) [PMID 35831314]; JMJD6 (IntAct) [PMID 24498420]; JUN (IntAct) [PMID 25609649]; JUNB (BioGRID) [PMID 33961781]; KCTD17 (IntAct/BioGRID) [PMID 26186194, 28514442, 33961781].
RBM14 interacts with KDF1 (BioGRID) [PMID 32239614]; KDR (IntAct/BioGRID) [PMID 35384245]; KHDRBS1 (BioGRID) [PMID 35271311]; KHDRBS2 (IntAct/BioGRID) [PMID 32296183]; KIF14 (BioGRID) [PMID 31586073]; KIF1B (IntAct) [PMID 32814053]; KIF20A (BioGRID) [PMID 31586073]; KIF23 (BioGRID) [PMID 31586073]; KIF7 (BioGRID) [PMID 35271311]; KIFAP3 (BioGRID) [PMID 30217970]; KLC4 (BioGRID) [PMID 30217970]; KLHL22 (IntAct/BioGRID) [PMID 28514442, 33961781]; KRTCAP2 (BioGRID) [PMID 35271311]; LAMP2 (IntAct/BioGRID) [PMID 28514442, 33961781]; LARP7 (BioGRID) [PMID 26725010]; LEMD3 (BioGRID) [PMID 35831314]; LIMK1 (IntAct/BioGRID) [PMID 32707033]; LINC02910 (BioGRID) [PMID 33961781]; LIPG (BioGRID) [PMID 33961781]; LMNA (IntAct/BioGRID) [PMID 29568061]; LMTK2 (IntAct/BioGRID) [PMID 35384245]; LMTK3 (IntAct/BioGRID) [PMID 35384245]; LONP1 (BioGRID) [PMID 35271311]; LOXL2 (IntAct/BioGRID) [PMID 28514442, 33961781]; LRRK2 (IntAct) [PMID 31046837].
RBM14 interacts with LTK (IntAct/BioGRID) [PMID 35384245]; LURAP1 (BioGRID) [PMID 33961781]; MACF1 (BioGRID) [PMID 35271311]; MAFB (BioGRID) [PMID 31822558]; MAGEA8 (BioGRID) [PMID 33961781]; MANSC1 (IntAct/BioGRID) [PMID 28514442, 33961781]; MAP1LC3A (IntAct) [PMID 20562859]; MAP1LC3B (BioGRID) [PMID 31006538]; MAPK15 (IntAct/BioGRID) [PMID 23602568]; MAPT (IntAct) [PMID 35063084]; MATR3 (IntAct/BioGRID) [PMID 26496610, 29511296, 29884807, 35271311, 35831314]; MAU2 (BioGRID) [PMID 31010829]; MBD6 (BioGRID) [PMID 36180891]; MCC (BioGRID) [PMID 35271311]; MCM2 (BioGRID) [PMID 25963833]; MCM7 (IntAct) [PMID 23764002]; MECOM (BioGRID) [PMID 30462309]; MED23 (IntAct/BioGRID) [PMID 25281560, 35831314]; MED4 (IntAct/BioGRID) [PMID 25281560]; MEN1 (BioGRID) [PMID 35850772]; MERTK (IntAct/BioGRID) [PMID 35384245]; METTL14 (IntAct/BioGRID) [PMID 29507755]; MEX3C (IntAct) [PMID 22863774]; MFAP1 (IntAct/BioGRID) [PMID 27173435]; MIF (BioGRID) [PMID 35271311].
RBM14 interacts with MIR1-1 (BioGRID) [PMID 28431233]; MIR1-2 (BioGRID) [PMID 28431233]; MIR106A (BioGRID) [PMID 28431233]; MIR106B (BioGRID) [PMID 28431233]; MIR107 (BioGRID) [PMID 28431233]; MIR10B (BioGRID) [PMID 28431233]; MIR122 (BioGRID) [PMID 28431233]; MIR128-1 (BioGRID) [PMID 28431233]; MIR128-2 (BioGRID) [PMID 28431233]; MIR138-1 (BioGRID) [PMID 28431233]; MIR138-2 (BioGRID) [PMID 28431233]; MIR140 (BioGRID) [PMID 28431233]; MIR141 (BioGRID) [PMID 28431233]; MIR143 (BioGRID) [PMID 28431233]; MIR145 (BioGRID) [PMID 28431233]; MIR155 (BioGRID) [PMID 28431233]; MIR15A (BioGRID) [PMID 28431233]; MIR15B (BioGRID) [PMID 28431233]; MIR16-1 (BioGRID) [PMID 28431233]; MIR16-2 (BioGRID) [PMID 28431233]; MIR17 (BioGRID) [PMID 28431233]; MIR18A (BioGRID) [PMID 28431233]; MIR18B (BioGRID) [PMID 28431233]; MIR199A1 (BioGRID) [PMID 28431233]; MIR199A2 (BioGRID) [PMID 28431233].
RBM14 interacts with MIR19A (BioGRID) [PMID 28431233]; MIR19B1 (BioGRID) [PMID 28431233]; MIR19B2 (BioGRID) [PMID 28431233]; MIR200A (BioGRID) [PMID 28431233]; MIR200B (BioGRID) [PMID 28431233]; MIR200C (BioGRID) [PMID 28431233]; MIR205 (BioGRID) [PMID 28431233]; MIR206 (BioGRID) [PMID 28431233]; MIR20A (BioGRID) [PMID 28431233]; MIR20B (BioGRID) [PMID 28431233]; MIR21 (BioGRID) [PMID 28431233]; MIR214 (BioGRID) [PMID 28431233]; MIR221 (BioGRID) [PMID 28431233]; MIR222 (BioGRID) [PMID 28431233]; MIR25 (BioGRID) [PMID 28431233]; MIR29A (BioGRID) [PMID 28431233]; MIR29B1 (BioGRID) [PMID 28431233]; MIR29B2 (BioGRID) [PMID 28431233]; MIR29C (BioGRID) [PMID 28431233]; MIR31 (BioGRID) [PMID 28431233]; MIR34A (BioGRID) [PMID 28431233]; MIR34B (BioGRID) [PMID 28431233]; MIR34C (BioGRID) [PMID 28431233]; MIR363 (BioGRID) [PMID 28431233]; MIR429 (BioGRID) [PMID 28431233].
RBM14 interacts with MIR451A (BioGRID) [PMID 28431233]; MIR7-2 (BioGRID) [PMID 28431233]; MIR7-3 (BioGRID) [PMID 28431233]; MIR9-1 (BioGRID) [PMID 28431233]; MIR9-2 (BioGRID) [PMID 28431233]; MIR9-3 (BioGRID) [PMID 28431233]; MIR92A1 (BioGRID) [PMID 28431233]; MIR92A2 (BioGRID) [PMID 28431233]; MIR93 (BioGRID) [PMID 28431233]; MIR98 (BioGRID) [PMID 28431233]; MIRLET7A1 (BioGRID) [PMID 28431233]; MIRLET7A2 (BioGRID) [PMID 28431233]; MIRLET7A3 (BioGRID) [PMID 28431233]; MIRLET7B (BioGRID) [PMID 28431233]; MIRLET7C (BioGRID) [PMID 28431233]; MIRLET7D (BioGRID) [PMID 28431233]; MIRLET7E (BioGRID) [PMID 28431233]; MIRLET7F1 (BioGRID) [PMID 28431233]; MIRLET7F2 (BioGRID) [PMID 28431233]; MIRLET7G (BioGRID) [PMID 28431233]; MIRLET7I (BioGRID) [PMID 28431233]; MLEC (BioGRID) [PMID 35271311]; MOB2 (BioGRID) [PMID 35831314]; MOV10 (BioGRID) [PMID 22658674]; MTA2 (BioGRID) [PMID 35831314].
RBM14 interacts with MTMR10 (BioGRID) [PMID 33961781]; MUS81 (BioGRID) [PMID 33961781]; MYC (BioGRID) [PMID 29467282, 35013218, 36424410]; MYCN (BioGRID) [PMID 35013218]; NAA10 (BioGRID) [PMID 33961781]; NAA11 (BioGRID) [PMID 33961781]; NAA15 (BioGRID) [PMID 35831314]; NAF1 (IntAct/BioGRID) [PMID 27173435]; NBEAL2 (IntAct) [PMID 29187380]; NCBP1 (IntAct) [PMID 32960270]; NCBP2 (IntAct) [PMID 32960270]; NCOA5 (BioGRID) [PMID 35271311]; NCOA6 (BioGRID/HPRD) [PMID 11443112]; NDC80 (BioGRID) [PMID 33961781]; NDEL1 (BioGRID) [PMID 30217970]; NEDD4 (IntAct) [PMID 37219487]; NEFL (IntAct) [PMID 32814053]; NEK3 (IntAct/BioGRID) [PMID 32707033]; NFKBID (IntAct/BioGRID) [PMID 32296183]; NFX1 (BioGRID) [PMID 31059266, 35271311]; NIN (BioGRID) [PMID 28718761]; NKRF (BioGRID) [PMID 35271311]; NKX2-1 (BioGRID) [PMID 28192407]; NLE1 (BioGRID) [PMID 37689310]; NMNAT2 (BioGRID) [PMID 33961781].
RBM14 interacts with NOL9 (BioGRID) [PMID 33961781]; NONO (BioGRID) [PMID 34017080, 35271311, 35831314]; NPRL2 (BioGRID) [PMID 33961781]; NR2C2 (BioGRID) [PMID 30463901]; NR3C1 (IntAct/BioGRID) [PMID 20211142, 28611094]; NRP1 (BioGRID) [PMID 34709727]; NTRK1 (BioGRID) [PMID 25921289]; NUP35 (BioGRID) [PMID 32344865]; NUP43 (BioGRID) [PMID 37689310]; NUP93 (BioGRID) [PMID 35271311]; NUPR1 (BioGRID) [PMID 32780723]; OBSL1 (BioGRID) [PMID 24711643]; OGT (BioGRID) [PMID 32994395, 35271311]; OLA1 (BioGRID) [PMID 35831314]; P4HA1 (BioGRID) [PMID 35271311]; PACC1 (IntAct/BioGRID) [PMID 28514442, 33961781]; PARD6G (BioGRID) [PMID 30217970]; PARP1 (BioGRID/HPRD) [PMID 11443112, 35831314]; PCBP1 (BioGRID) [PMID 30217970]; PCF11 (BioGRID) [PMID 35271311]; PCGF3 (DIP) [PMID 25519132]; PCGF5 (DIP) [PMID 25519132]; PCGF6 (DIP) [PMID 25519132]; PEG10 (BioGRID) [PMID 34467244]; PHB1 (BioGRID) [PMID 27025967].
RBM14 interacts with PHC1 (BioGRID) [PMID 33961781]; PIAS1 (BioGRID) [PMID 34537242]; PIM3 (IntAct/BioGRID) [PMID 32707033]; PINK1 (BioGRID) [PMID 31300519]; PLEKHA4 (BioGRID) [PMID 31091453]; PLRG1 (BioGRID) [PMID 22939629]; PNN (BioGRID) [PMID 35271311]; POLD1 (IntAct/BioGRID) [PMID 27173435]; POLR2C (BioGRID) [PMID 35271311]; POMK (IntAct/BioGRID) [PMID 26186194, 28514442, 33961781]; POT1 (BioGRID) [PMID 20811636]; PPP1CC (BioGRID) [PMID 30344098]; PPP1R10 (BioGRID) [PMID 35271311]; PPT1 (BioGRID) [PMID 33961781]; PRC1 (BioGRID) [PMID 31586073]; PRDM16 (BioGRID) [PMID 30462309]; PRKCI (BioGRID) [PMID 30217970]; PRKDC (BioGRID) [PMID 35831314]; PRKN (BioGRID) [PMID 32929329, 35256949, 35509820]; PRMT1 (BioGRID) [PMID 34728620]; PRPF19 (BioGRID) [PMID 22939629]; PRPF6 (BioGRID) [PMID 22939629]; PRPF8 (BioGRID) [PMID 35271311]; PRSS8 (BioGRID) [PMID 33961781]; PSENEN (BioGRID) [PMID 33961781].
RBM14 interacts with PSPC1 (BioGRID) [PMID 35831314]; PTBP3 (IntAct) [PMID 22575643]; PTGES3L-AARSD1 (IntAct/BioGRID) [PMID 28514442, 33961781]; PTH2R (BioGRID) [PMID 33961781]; PTPN11 (IntAct) [PMID 35384245]; QKI (IntAct/BioGRID/HPRD) [PMID 16713569]; RAB11A (IntAct/BioGRID) [PMID 29568061]; RAB14 (BioGRID) [PMID 35831314]; RAB1B (BioGRID) [PMID 33961781]; RAB35 (BioGRID) [PMID 35831314]; RAB9A (IntAct/BioGRID) [PMID 29568061]; RAF1 (BioGRID) [PMID 36244648]; RALY (BioGRID) [PMID 35271311]; RANBP9 (BioGRID) [PMID 35833506]; RB1CC1 (BioGRID) [PMID 34226595]; RBM10 (BioGRID) [PMID 30217970]; RBM25 (BioGRID) [PMID 22939629]; RBM39 (BioGRID) [PMID 22939629, 26344197, 28302793]; RBM45 (IntAct/BioGRID) [PMID 26979993]; RBM5 (BioGRID) [PMID 30217970]; RBM6 (BioGRID) [PMID 35271311]; RBM8A (BioGRID) [PMID 22939629]; RBMX (BioGRID) [PMID 22939629, 35271311]; RC3H1 (BioGRID) [PMID 30209976]; RC3H2 (BioGRID) [PMID 30209976].
RBM14 interacts with RCC1 (BioGRID) [PMID 22939629]; RCHY1 (BioGRID) [PMID 34091597]; RECQL4 (BioGRID) [PMID 29229926]; RELA (BioGRID) [PMID 35831314]; RERE (DIP) [PMID 25519132]; RFC1 (BioGRID) [PMID 22939629]; RIGI (BioGRID) [PMID 32513696]; RING1 (DIP) [PMID 25519132]; RNF11 (IntAct) [PMID 32814053]; RNF113A (BioGRID) [PMID 35819319]; RNF2 (DIP/BioGRID) [PMID 24457600, 25519132]; RNF31 (BioGRID) [PMID 27545878]; RNF43 (BioGRID) [PMID 34702444]; RNPS1 (BioGRID) [PMID 22939629]; ROR1 (IntAct/BioGRID) [PMID 35384245]; ROS1 (IntAct/BioGRID) [PMID 35384245]; RPA1 (BioGRID) [PMID 24332808]; RPA2 (BioGRID) [PMID 24332808, 30217970]; RPA3 (BioGRID) [PMID 24332808]; RPL14 (BioGRID) [PMID 35271311]; RPN1 (BioGRID) [PMID 35271311]; RPN2 (BioGRID) [PMID 35271311]; RPS10 (BioGRID) [PMID 33961781]; RPS20 (BioGRID) [PMID 35271311]; RPS26 (BioGRID) [PMID 35271311].
RBM14 interacts with RPS2P32 (BioGRID) [PMID 33961781]; RPS5 (BioGRID) [PMID 22939629]; RPS6KL1 (IntAct/BioGRID) [PMID 32707033]; RPS7 (BioGRID) [PMID 35271311]; RRP1B (IntAct) [PMID 20926688]; RRS1 (BioGRID) [PMID 22939629]; RSL1D1 (BioGRID) [PMID 22939629]; RUNX1 (BioGRID) [PMID 19585539, 28533407]; RUNX2 (BioGRID) [PMID 19585539]; RYBP (IntAct/DIP) [PMID 25519132, 34316702]; S100A9 (BioGRID) [PMID 22939629]; SAFB (BioGRID) [PMID 35271311]; SAFB2 (BioGRID) [PMID 35271311]; SAP18 (BioGRID) [PMID 22939629]; SCARNA22 (BioGRID) [PMID 22751105]; SDHB (BioGRID) [PMID 22939629]; SEC16A (IntAct/BioGRID) [PMID 26496610, 35271311]; SENP3 (BioGRID) [PMID 33961781]; SERPINB13 (IntAct/BioGRID) [PMID 28514442, 33961781]; SF3A1 (BioGRID) [PMID 22939629]; SF3B1 (BioGRID) [PMID 22939629]; SFN (IntAct/BioGRID) [PMID 36931259]; SFPQ (BioGRID) [PMID 35271311, 35831314]; SIRT6 (IntAct/BioGRID) [PMID 28514442]; SKP1 (IntAct/BioGRID) [PMID 27705803].
RBM14 interacts with SLAIN1 (BioGRID) [PMID 30217970]; SLC16A11 (IntAct) [PMID 28666119]; SLC25A18 (BioGRID) [PMID 33961781]; SMAD2 (BioGRID) [PMID 35831314]; SMAD3 (BioGRID) [PMID 35831314]; SMAD4 (BioGRID) [PMID 35831314]; SMARCA5 (BioGRID) [PMID 22939629]; SMARCB1 (IntAct) [PMID 30108113]; SMARCC2 (BioGRID) [PMID 22939629]; SMARCE1 (BioGRID) [PMID 35271311]; SMC1A (BioGRID) [PMID 22939629]; SMG7 (BioGRID) [PMID 29395067]; SMURF2 (BioGRID) [PMID 23973329]; SNCA (BioGRID) [PMID 36634849]; SNRNP40 (BioGRID) [PMID 37689310]; SNRPA1 (BioGRID) [PMID 22939629]; SNRPD1 (BioGRID) [PMID 35271311]; SNRPD2 (BioGRID) [PMID 22939629, 35271311]; SNW1 (IntAct/BioGRID) [PMID 20467437, 35271311]; SOX2 (BioGRID) [PMID 21280222]; SOX7 (IntAct) [PMID 35016035]; SPOP (BioGRID) [PMID 32905556]; SPRTN (BioGRID) [PMID 33567341]; SRMS (BioGRID) [PMID 33961781]; SRRM1 (BioGRID) [PMID 22939629].
RBM14 interacts with SRRT (BioGRID) [PMID 35271311]; SRSF1 (BioGRID) [PMID 22939629]; SRSF10 (BioGRID) [PMID 22939629]; SRSF11 (BioGRID) [PMID 22939629]; SRSF9 (BioGRID) [PMID 35271311]; SS18 (BioGRID) [PMID 16227627]; SSBP4 (BioGRID) [PMID 35271311]; SSRP1 (BioGRID) [PMID 22939629]; SSX2 (BioGRID) [PMID 16227627]; SSX2B (BioGRID) [PMID 16227627]; STAG2 (BioGRID) [PMID 22939629]; STAU1 (BioGRID) [PMID 30948266, 35271311, 36232890]; STAU2 (BioGRID) [PMID 35271311]; STIP1 (BioGRID) [PMID 33239621]; STT3B (BioGRID) [PMID 35271311]; SUB1 (BioGRID) [PMID 35831314]; SUN2 (IntAct/BioGRID) [PMID 30833792]; SURF2 (IntAct/BioGRID) [PMID 26186194, 28514442, 33961781]; SUZ12 (BioGRID) [PMID 24457600]; SYMPK (BioGRID) [PMID 35271311]; SYNCRIP (BioGRID) [PMID 35271311]; SYT1 (BioGRID) [PMID 15919756]; TADA2A (BioGRID) [PMID 20508642]; TARBP2 (HPRD) [PMID 11443112]; TBCK (IntAct/BioGRID) [PMID 32707033].
RBM14 interacts with TBKBP1 (BioGRID) [PMID 35271311]; TBX5 (BioGRID) [PMID 35182466]; TCF25 (BioGRID) [PMID 35271311]; TEK (IntAct/BioGRID) [PMID 35384245]; TFAP2A (BioGRID) [PMID 35271311]; TGOLN2 (IntAct/BioGRID) [PMID 29568061]; THRAP3 (BioGRID) [PMID 22939629]; TLE3 (DIP/BioGRID) [PMID 25519132, 37689310]; TMEM51 (BioGRID) [PMID 33961781]; TMEM74 (BioGRID) [PMID 33961781]; TMPO (BioGRID) [PMID 28902428]; TMPRSS2 (BioGRID) [PMID 34709727]; TNIP2 (BioGRID) [PMID 27609421]; TNPO3 (BioGRID) [PMID 35271311]; TOP1 (BioGRID) [PMID 22939629]; TOP2B (BioGRID) [PMID 22939629]; TOP3B (BioGRID) [PMID 34709727]; TP53 (BioGRID) [PMID 32807901]; TPBG (BioGRID) [PMID 22939629]; TRA2B (BioGRID) [PMID 35271311]; TRAF3 (BioGRID) [PMID 22792062]; TRIB2 (IntAct/BioGRID) [PMID 32707033]; TRIM27 (BioGRID) [PMID 35271311]; TRIM31 (BioGRID) [PMID 34650049]; TRIM50 (BioGRID) [PMID 28431233].
RBM14 interacts with TRIM55 (IntAct/BioGRID) [PMID 31391242]; TRIM63 (IntAct/BioGRID) [PMID 31391242]; TRIM67 (BioGRID) [PMID 36215168]; TRMT112 (BioGRID) [PMID 22939629]; TUBGCP4 (BioGRID) [PMID 35271311]; UBE2I (BioGRID) [PMID 19596686]; UBE3A (IntAct) [PMID 29426014]; UFL1 (BioGRID) [PMID 32807901]; ULK1 (IntAct/BioGRID) [PMID 32707033]; USE1 (IntAct) [PMID 19369418]; USP11 (BioGRID) [PMID 36490346]; USP14 (BioGRID) [PMID 30425250]; USP15 (BioGRID) [PMID 32671073]; USP7 (BioGRID) [PMID 35271311]; USP9X (BioGRID) [PMID 35271311]; VCAM1 (IntAct/BioGRID) [PMID 19738201, 22623428]; VPS35 (IntAct) [PMID 24980502]; VPS37A (BioGRID) [PMID 33961781]; VPS4B (IntAct/BioGRID) [PMID 26186194, 28514442, 33961781]; WDR33 (BioGRID) [PMID 35271311]; WDR37 (IntAct/BioGRID) [PMID 28514442, 33961781]; WDR4 (IntAct/BioGRID) [PMID 28514442, 33961781]; WDR5 (DIP/BioGRID) [PMID 25519132, 33022573]; WDR77 (BioGRID) [PMID 28977470]; WDR82 (BioGRID) [PMID 35271311].
RBM14 interacts with WFDC1 (BioGRID) [PMID 33961781]; WFS1 (IntAct) [PMID 32814053]; WWP1 (BioGRID) [PMID 35264565]; WWP2 (BioGRID) [PMID 25071155, 31048545]; XRCC5 (BioGRID/HPRD) [PMID 11443112, 35831314]; XRCC6 (BioGRID) [PMID 35831314]; YAF2 (DIP) [PMID 25519132]; YAP1 (IntAct) [PMID 37219487]; YBX1 (IntAct) [PMID 25497084]; YLPM1 (BioGRID) [PMID 35271311]; YWHAB (IntAct/BioGRID) [PMID 36931259]; YWHAE (IntAct/BioGRID) [PMID 30217970, 36931259]; YWHAG (IntAct/BioGRID) [PMID 36931259]; YWHAH (IntAct/BioGRID) [PMID 36931259]; YWHAQ (IntAct/BioGRID) [PMID 36931259]; YWHAZ (IntAct/BioGRID) [PMID 36931259]; ZBTB10 (BioGRID) [PMID 30629181]; ZBTB18 (IntAct) [PMID 35800763]; ZC3H18 (IntAct/BioGRID) [PMID 22939629, 29298432]; ZC3H4 (BioGRID) [PMID 35271311]; ZNF326 (BioGRID) [PMID 35271311]; ZNF608 (DIP) [PMID 25519132]; ZNF609 (DIP) [PMID 25519132]; ZNF638 (BioGRID) [PMID 35271311]; ZNF747 (BioGRID) [PMID 33961781].
RBM14 interacts with ZRANB1 (BioGRID) [PMID 35944360]; ZSCAN21 (BioGRID) [PMID 33961781].
RBM14 is in a complex with HEXIM1 (CORUM) [PMID 28712728]; MATR3 (CORUM) [PMID 28712728]; NONO (CORUM) [PMID 28712728]; PRKDC (CORUM) [PMID 28712728]; PSPC1 (CORUM) [PMID 28712728]; SFPQ (CORUM) [PMID 28712728]; XRCC5 (CORUM) [PMID 28712728]; XRCC6 (CORUM) [PMID 28712728].